# MAFF (MAF bZIP transcription factor F)

Organism: Homo sapiens
Source: ChEA3 tissue library, brain
Content: genes co-expressed with the factor in samples of this tissue

Co-expressed genes (300):
PRRG3, GMFB, KCNJ3, PDGFA, FGF23, NPM1P40, NEUROD2, ANKRD20A2P, KCNJ2, NCALD, NEDD4L, KCNJ15, CD47, LRRC69, SOHLH1, CYP3A5, RPS6KA6, PGM5P2, HLA-DQA1, ZNF302, ANKRD20A1, SPINK9, USP8, CXCL14, ADAMTSL3,
ZNF121, DMAC1P1, AHI1, ANKRD26P3, SHOX, GDPGP1, AC006509.7, FADS3, NABP1, RNPC3, KRT17P1, ATAD3C, RPSAP48, ANKRD36B, ANKRD26, BP-2189O9.2, RBM25, RP11-536C10.3, RP11-335E8.1, SPG7, GPM6A, FOXH1, CFAP251, ANKRD18CP, TNFSF13B,
LUC7L3, KIAA1328, SYCP2, PPM1N, SLITRK4, ANKRD36C, DYNC2I1, RASEF, HEPACAM, PNISR, CCDC144A, SHISA9, GCC2, CEP290, ANKRD20A5P, SPTLC3, ANKRD18A, CCDC88A, SP100, SINHCAFP3, STK3, RP11-707M1.9, GBP1P1, CCDC144BP, ZRANB2,
SULT1B1, RP11-195B21.3, ZNF26, FSIP2, FAM228B, BTBD8, CMYA5, ANKRD20A3P, ANKRD36, CCK, MYLK3, CNNM2, PEAK1, SLITRK5, VN1R90P, COX7A1, CCDC144CP, TMEM212, RP11-758N13.3, RP11-38O23.4, ODF2L, RSRP1, FOXP1, FAM153A, ZBTB20,
CEP126, ZNF471, SPP2, CTD-2062F14.2, RP11-556G22.1, GRAMD4P3, NAGPA, HAGHL, BMPR1B, CACNA1A, RAB12, FAM153CP, ZNF688, RP4-673D20.6, CCPG1, BDP1, PPFIA2, CORO6, POLR2J3, PNMA3, NSRP1P1, RP11-325O24.5, BTN3A2, KPNA5, HTR1F,
FAM153B, FRG1HP, ARGLU1, FBXO15, TBC1D8B, ASTN2, AMFR, REL, ITSN2, GPR85, SOD2, HRH2, AP000769.1, NEDD4, TLK2P1, MAST4, PPARA, CHST12, FRK, RP11-541M12.3, RP1-81D8.5, WIPF2, CAMTA1, RP11-32A1.2, CYP46A1,
CACNG8, BCDIN3D, LCMT2, SULT1A1, TCAF2, GRIK1, BAP1, ROCK2, ZC3H11D, ADAM32, PLCB1, NOPCHAP1, MYT1L, MAB21L3, TAOK3, RAD50, TMEM45A, PAQR8, ANKRD62, TMEM160, BCL2L2-PABPN1, PCDHGA10, RP11-56O18.1, SEPTIN7P2, RP11-296O14.2,
RP11-889L3.1, ANKRD12, DRC11, RPAP2, CCDC90B, CCNI2, RUFY2, BTBD9, HHLA1, REX1BD, MAP7, SYT1, SRRM3, CCDC171, ANKRD18B, WDPCP, NPM2, HLA-F, PCLO, ANKRD20A9P, ERICH3, RASL10A, PLEKHA3, HSPA4, PYDC2,
TCEAL6, MTRFR, RP1-76C18.1, LRRFIP1, CLN5, OSBPL6, ERC2, RP11-755J8.1, CLDN11, BLOC1S6, SLC25A37, FAM241A, ANKRD20A8P, CFLAR, ATP9B, AVL9, REXO1L1P, C2orf81, PCNX2, NTM, ZSCAN30, CACNA1D, HOOK1, NEUROD1, DDX55P1,
GOLGA8B, SGK3, CELF4, SLC13A5, MIPOL1, HACD4, CWF19L2, RP11-206P5.1, FAM133A, CHST5, CCND2P1, RTF1, FBXW7, KYNU, RP11-631M6.2, NUPR1, ANKRD20A11P, HTR2A, TCEAL5, IRF2BPL, NEMF, CYSLTR1, CREG2, AC023283.1, PON3,
ZNF37A, TCF25, CCDC154, SLC30A3, MPHOSPH8, SLC2A4, MRPS5, GPR155, N4BP2L1, SYT14, CSPP1, SFT2D2, CTC-459F4.8, NKAPL, SLC38A11, UPP1, ANKRD30B, SDCCAG8, ABCA7, MACC1, TBC1D32, HNRNPA1P54, DLGAP2, SRSF11, RGS12,
MORC4, AP000641.1, INTU, DHFR2, CCDC66, PCDH7, CADM1, REG4, NPTN, SENP7, TTC39B, MPV17L, XAF1, ZNG1C, PHF20L1, ADAMTS4, PCP4, KNOP1P4, MAP7D2, MLXIPL, CCDC122, AC159540.14, PIAS2, DMD, CH17-472G23.4
